GO term: negative regulation of cell cycle G1/S phase transition
Species: Bos taurus
Database: Gene Ontology annotations
Description: Any signaling pathway that decreases or inhibits the activity of a cell cycle cyclin-dependent protein kinase to modulate the switch from G1 phase to S phase of the cell cycle.
Identifier: GO:1902807
Synonyms: down regulation of cell cycle G1/S phase transition; down-regulation of cell cycle G1/S phase transition; downregulation of cell cycle G1/S phase transition
Parent terms: is a negative regulation of cell cycle phase transition; is a regulation of cell cycle G1/S phase transition
Regulates: negatively regulates cell cycle G1/S phase transition
Child terms with annotated genes: negative regulation of G1/S transition of mitotic cell cycle (20)
Aspect: biological process
Evidence codes: IDA direct assay; IEA electronic annotation

Genes annotated directly (4):
- CDKN2D (cyclin dependent kinase inhibitor 2D): involved in, IEA
- TMSB4 (thymosin beta-4-like): involved in, IDA PMID:2915977
- A0AAA9SKG6: involved in, IEA
- GPR15LG (G protein-coupled receptor 15 ligand): involved in, IEA

Further genes annotated to more specific terms (19):
- BRD7 (bromodomain containing 7)
- CCL2 (chemokine (C-C motif) ligand 2)
- CCND1 (cyclin D1)
- CDC73 (cell division cycle 73)
- CDK2AP2 (cyclin dependent kinase 2 associated protein 2)
- CDKN2B (cyclin dependent kinase inhibitor 2B)
- DACT1 (dishevelled binding antagonist of beta catenin 1)
- DCUN1D3 (defective in cullin neddylation 1 domain containing 3)
- E2F7 (E2F transcription factor 7)
- FHL1 (four and a half LIM domains 1)
- GPNMB (glycoprotein nmb)
- INHBA (inhibin subunit beta A)
- KANK2 (KN motif and ankyrin repeat domains 2)
- KLF4 (KLF transcription factor 4)
- RB1 (RB transcriptional corepressor 1)
- RBL1 (RB transcriptional corepressor like 1)
- RFWD3 (ring finger and WD repeat domain 3)
- SDE2 (SDE2 telomere maintenance homolog)
- WAC (WW domain containing adaptor with coiled-coil)
